# embryonic heart tube elongation

Organism: Gallus gallus
Source: Gene Ontology annotations
Aspect: biological process
Evidence codes: IEA electronic annotation

The developmental growth that results in the increase in length of the embryonic heart tube. The embryonic heart tube is an epithelial tube that will give rise to the mature heart.

Genes annotated directly (1):
- TBX20 (T-box 20): involved in, IEA

Identifier: GO:0036306
Parent terms: is a animal gross anatomical part developmental process; part of embryonic heart tube development
